Organism: Homo sapiens
Source: DisGeNET, all sources
Class: Finding

Score 0.3 or more (6):
- PMP22 (peripheral myelin protein 22)
- ABHD12 (abhydrolase domain containing 12, lysophospholipase)
- ABAT (4-aminobutyrate aminotransferase)
- CHRNB2 (cholinergic receptor nicotinic beta 2 subunit)
- ATXN7 (ataxin 7)
- TTPA (alpha tocopherol transfer protein)

Score 0.1 to 0.3 (306):
AARS1, ABCA1, ACAT1, ACO2, ACTA1, AMT, SLC25A4, AR, ARSA, ATP1A1, ATP6V1A, ATP7A, KIF1A, CACNA1A, CACNA1B, CACNA1S, CFL2, CHAT, LYST, CLCNKA, CLCNKB, CLTC, COL4A1, COL13A1, COX6A1,
CRYAB, DAG1, DGUOK, DKC1, DMD, DNM1, DYNC1H1, DNM2, DNMT1, DOCK3, ATN1, EEF1A2, EGR2, ERCC2, ERCC3, ERCC6, FBN1, FKTN, FGF12, FHL1, FLI1, FLII, FLNC, FMR1, FUS,
GABRA3, GABRB2, GABRG2, B4GALNT1, GARS1, GCSH, GJB1, GLDC, GNAS, GRIA3, GRIN2A, GRIN2D, GTF2E2, HK1, HMGCL, HSPB1, HSPG2, IGHMBP2, KARS1, KCNA2, KCNB1, KCND3, LAMB2, LMNA, LRP4,
MAG, MME, MPV17, MPZ, MRE11, MT-ATP6, MT-ND1, MT-ND2, MT-ND3, MT-ND4, MT-ND5, MT-ND6, MT-TE, MT-TK, MT-TL1, MT-TV, MT-TW, MYO9A, NAGLU, NDUFA1, NEB, NDUFA9, NDUFS4, NEFH, NEFL,
NTRK2, PARN, PDK3, PEX1, PEX6, PEX7, PEX12, PGM3, PHYH, PLP1, PMM2, EXOSC9, PODXL, POLG, PPP3CA, PSAP, PEX2, PEX5, RFC1, RYR1, ATXN1, ATXN2, SCN3A, SCN8A, SCN9A,
SLC1A2, SLC18A3, SLC25A1, SMN1, SMN2, SMPD1, SNAP25, SOX10, ELOVL4, STXBP1, VAMP1, TERT, TGFB3, TK2, TPI1, TPM2, TPM3, TSPYL1, TTR, VCP, WARS1, XPA, YWHAG, RNF113A, BSND,
RAB7A, ALDH5A1, AP3B2, COLQ, CNTNAP1, ELP1, STX16, SUCLA2, SYNGAP1, SYNJ1, SQSTM1, MCM3AP, AIFM1, ARHGEF2, LARGE1, VAPB, NRXN1, MYOT, LITAF, BAG3, RUBCN, KIAA0586, DNAJC6, FIG4, MFN2,
HNRNPDL, ATP6AP2, SIGMAR1, KLHL41, RXYLT1, NDRG1, DEAF1, SPTLC1, SLC35A1, POMT1, RAI1, PNPLA6, B4GAT1, POLG2, CNKSR2, TRAK1, TRIM32, EMC1, KIF1B, IQSEC2, NFASC, LPIN1, VPS13A, BICD2, SZT2,
SYNE1, TARDBP, PIK3R5, PIGN, ATXN10, PARS2, NECAP1, CHMP2B, CNTNAP2, TINF2, HSPB8, CYFIP2, TBK1, POMT2, RRM2B, GEMIN4, DCAF8, ACTL6B, PTRH2, WWOX, RTEL1, INPP5K, TUBA8, GDAP1, RETREG1,
APTX, QRICH1, PIGG, RMND1, MTPAP, MSTO1, DARS2, POMGNT1, TRMU, IARS2, NGLY1, TBC1D23, TDP1, LMOD3, TWNK, SELENON, SNX14, SCYL1, TBC1D24, TRMT5, ZSWIM6, PRX, TRPV4, GNB4, SLC25A19,
SLC5A7, TRAPPC11, SIL1, INF2, ARV1, KLC2, REEP1, ACD, WNK1, COA7, FKRP, SLC52A2, NARS2, SNIP1, MYH14, UBA5, PYROXD1, DHDDS, COASY, RNF170, SBF2, MED25, C19orf12, POMK, MEGF10,
MYPN, POMGNT2, SHANK3, PNPT1, LRSAM1, SLC25A46, COG7, MGME1, TBCK, FDX2, SLC52A3, NUS1, FGD4, WDR81, SYT2, MPLKIP, BEAN1, B3GALNT2, C9orf72, STAC3, SLC13A5, TMEM240, KY, OTOG, HCN1,
AGRN, KBTBD13, CHCHD10, GTF2H5, CRPPA, KCNJ18

Disease: Hyporeflexia
UMLS: C0151888
